DOHH-2
Homo sapiens, Harmonizome dataset COSMIC Cell Line Gene Mutation Profiles

Set type: cell line
Association: gene-cell line associations by mutation of gene in cell line
Measurement: gene mutation by data aggregation

Genes (257):
TLR8, IMMP2L, RAD51C, ADAMTS16, CA13, STAB1, MYOM2, EGFLAM, GLB1L, PCDH1, KCNC2, ITSN1, PPP1R15A, ALG9, FDXACB1, CRYBG1, DNAH10, CDHR3, KIF4A, ANK2, ABCA3, CRYBG3, LILRB3, CLIC6, GNA13,
HEPH, CRIPAK, CAMTA2, CPOX, NUP58, MPO, GUCY2C, SMTNL1, STXBP2, GSC, TMEM69, SLFN5, PER3, ZFP37, MYC, MYOZ2, RALGAPB, PHKA1, AKAP6, H3C13, IL18R1, SIRAL1, GUCY1B1, RXRG, PTPRB,
BHMT2, BICC1, PRDX5, CEP290, C3AR1, MIX23, CUL9, VPS13C, UTP4, GREB1, MMP2, ABHD17C, HNF1A, IGSF9, NCF2, MUC5AC, PTPRF, PDZRN3, ZFPM2, ADGRL2, OR5AN1, ZNF33B, DHX15, FAM149A, MIOX,
ATP4A, ETNK2, KDM6B, AXL, PPP1R9A, CHRD, ANKMY1, DTX2, VCP, NDUFA2, ALK, HLA-C, MMUT, FLT1, C3, MED12, GLOD5, IKZF3, ADAMTS10, SYNE2, PKD1L3, PHF2, TOE1, ZMYM5, SYT14,
LATS2, MCCC1, ZDBF2, PTN, CABLES1, MACC1, LPCAT1, PNMA1, NR5A1, PLAGL2, DCAF6, NLK, TPRA1, KLHDC8A, ZNF3, TRIO, CYP11B2, PRIM2, SH3PXD2B, ADCY9, CACNA1D, PZP, RASGRP4, SLTM, SLC26A11,
IFIH1, TBC1D23, MUC12, SLC39A5, EFNA3, CACNA1C, WASH4P, GRID2IP, RGPD1, CBFA2T2, TLNRD1, EEA1, CCDC40, DNAH3, SYNJ2, FRG1BP, AFDN, ZNF627, FAM90A20, MPP4, FAM135A, LRRN3, USH2A, NEK1, NPC1L1,
BOC, HEATR4, RREB1, CSPG4, KPNB1, TREML1, KRT38, TUBGCP5, DHTKD1, ATRX, TNFAIP3, ZNF600, OGDHL, HSDL2, SYNM, MRPL16, ZNF106, MAN1B1, SNX30, ADAMTS8, SPRTN, ABCB8, KANK3, SLC7A2, AP4E1,
IRF7, QRICH2, PACSIN1, MROH2A, MYOD1, ASB14, KRTAP26-1, SORBS2, IGF2R, DNAH11, KRT6B, WDR87, BLK, CHD5, ANKRD30B, PTP4A3, SLC5A11, BRCA2, CREBBP, METTL18, HJURP, LRIG2, CD101, ELP4, DMBT1,
CSMD1, SMCR8, NEB, UBA52, DNMT3B, PRDM9, PGRMC2, IRF8, KLHL4, FSTL5, NABP1, PSME4, MYT1L, AASDH, MYLK3, TYR, GLA, ARID2, HEPHL1, GPR158, GPC2, GALNT14, HHATL, ZC3H7A, NAA35,
RASGRF1, PHF20, FANK1, MLH1, CYP4F3, FUCA2, ZNF211, CREM, GALT, GRIK2, NCOA6, PRSS54, TNPO2, MLH3, VWA3B, MDH1, TMEM52, MUC4, ACSM5, LAMC3, IYD, PHC3, PPP2R5B, TTN, SCN7A,
USP22, MROH2B, FERMT1, MUC5B, RING1, ZNF426, ATP13A1
